# FAM170A (family with sequence similarity 170 member A)

Organism: Homo sapiens
Source: ChEA3 tissue library, skin
Content: genes co-expressed with the factor in samples of this tissue

Co-expressed genes (300):
RP11-111A24.2 RPSAP71 KRT8P9 GABARAPL3 AC027124.2 CTC-436K13.4 CCDC185 KRT127P RP11-454K7.2 RPS3AP52 OR52E6 ZSWIM5P3 A3GALT2 IGHV1OR15-3 OR5BS1 KRT24 SCNN1D RP11-259G18.3 KRT19P4 GOLM2P1 AC024937.6 RSL24D1P1 IGHV4-28 ATP6V0CP1 RP11-120K18.3
KHDC3L RP11-346J10.2 RP11-60E8.3 BCAP31P1 NLRP7 TRAV8-6 KRT8P21 AC011513.3 MARK2P6 CTD-2160D9.1 RP11-46D6.5 RHOT1P2 RP11-1223D19.2 RBBP8NL IL36A SETSIP EIF4A1P13 RP3-508D13.1 IGKV1D-33 RP11-685B14.3 RHCG TMPRSS11D AC092646.2 CCNL1 AC002985.3
TRBV7-2 OR2M3 BUB1B-PAK6 WNT1 CEACAM5 RP11-680H20.1 TDRD9 PPIAP31 SMC1B RNF224 ATG12P2 CTB-102L5.4 PHF5AP1 PKMP1 ANKRD37 APOL1 UBE2MP1 ENTR1P1 ADGRF3 RP11-384B12.3 RP11-403E24.1 CRYBG2 FCGR2A SPATC1 KRT19P1
PFKFB3 RP3-378P9.2 TUBBP2 ANKRD20A11P KCNJ2 ITPKC NOP56 RPSAP48 GEMIN8P3 ADCY9 RBMX RP11-47G11.2 KLF1 CLCN1 IPO7P1 TGM1 RPL23A FAM8A6P NXPH4 IGLVI-20 FTH1P7 FABP5P3 KRTAP22-1 RP1-85D24.4 RP11-22K10.1
KRTAP23-1 EDN2 ZNF75A SETP5 CDC5L RP11-141P6.1 RP11-584P21.4 ELF3 AC007064.29 TPRX2 TCP11 TRBV5-3 ESR1 RP11-38O23.4 RP11-146E13.5 AHDC1 TMEM107 MAP3K9 GNL3 TEX13B SLC4A1 CTB-23I7.3 RP5-1012F16.2 OR4E2 YBX1P2
SPPL2B RP11-110F24.1 CKS1BP6 P2RY2 DOC2B RGS16 PHB1P16 SUMO2P6 PITX1 SNX18P2 OR5D18 RP11-659G9.1 COX7C ZGPAT OR5B3 CLCA3P BTN3A2 PAGE1 CST9 NOS2 TMEM247 TMPRSS11E FAM47B IGHV1OR21-1 GPR84
HK2 NCALD RP11-598P20.5 HEPACAM CYP2D8P EPHA2 CNGA4 GON4L IL9RP2 CH17-60O17.5 UBAP2L AC026271.5 PIP5K1P1 HINT3 APOOL RPL31P57 RP1-4G17.5 WFDC10A CIB4 NCS1 PI3 CCT8L2 MKNK2 MYO10 ASB2
C12orf57 TMC5 SIGLEC31P PPP2R2C GPM6A CSNK1G2P1 LTF DPP9 RABGGTB RAB12 SLC2A1 BMP2 PADI1 SOX5P1 SIGLEC7 CYP4F3 RPL17 ADAM30 PCP2 CD300A STRCP1 OR51G1 RP11-395N6.4 OR4D9 CAMSAP1
TRAJ35 CTD-2522E6.4 SOD1P2 PRSS22 C2CD4C MSI1 MUC21 ACTG1P4 KRT17P1 RP11-887P2.3 GDPD3 NOXO1 CFAP251 S100A8 EEIG1 VDAC1P8 EPPIN-WFDC6 FUT3 OR6N2 PLEKHG6 RP11-112J1.1 TTC9 RP11-1053O12.1 NDUFV3 SIAE
PVRIG DHRS9 KLHDC7B RP11-1084J3.3 GRHL3 RP11-281O15.5 GZMA IGFL1 ARHGEF16 RP11-815I9.3 OR2A13P S100A12 MCEMP1 HDAC1 RP11-615I2.3 LRRC69 KRT8P1 TM4SF19-DYNLT2B DTX2 SUDS3P1 AC016727.3 CCAR1 AL591704.7 RPL12P13 RP1-272E8.2
RP5-837I24.1 RP11-536C10.13 OR5L1 TTC22 RPS17P17 XDH RP11-552E4.4 SEPHS1P1 FEM1A ABLIM2 AC016991.1 IGHV7-81 AC004951.5 ZNF541 HES7 OR52N1 PNKDP1 DDX39BP2 OTP AGKP1 UPK2 RP11-443C10.3 COXFA4L2 CTD-2547E10.3 SPMAP2
RP11-317B7.2 KLK9 OR4F7P IL12RB2 PPP2R3B ARL2BPP4 HILPDA IGKV3D-25 IPPK NUP210P1 RP11-367J7.4 AC009237.6 RPL7A IGLV3-22 HNRNPKP2 RPS8 AC084121.17 RP11-676M6.1 GAPDHP2 OR52E8 EFNA1 SERPINB1 SEMA3F LOC440461 RPL4
